SMIM15 (Homo sapiens): relations recorded in curated interaction databases

SMIM15 interacts with PBX4 (IntAct/BioGRID) [PMID 30021884].